Organism: Drosophila melanogaster
Source: Gene Ontology annotations
Aspect: biological process
Evidence codes: IBA biological aspect of ancestor; IMP mutant phenotype

Genes annotated directly (1):
- sand (sandman): involved in, IMP PMID:40381822

Genes annotated directly: involved in, IBA (11):
Irk3, Irk1, nrv2, CG33310, nrv3, CG11703, CG5250, Irk2, Atpalpha, JYalpha, nrv1

GO term: potassium ion import across plasma membrane
The directed movement of potassium ions from outside of a cell, across the plasma membrane and into the cytosol.
Identifier: GO:1990573
Parent terms: is a potassium ion transmembrane transport; is a inorganic cation import across plasma membrane
